posterior lateral line neuromast development
Danio rerio, FishEnrichr library Phenotype GeneRIF Predicted zscore

Set type: genes predicted for the term from their co-expression with genes already linked to it

Genes (85):
acvrl1, adgra2, akt2, angptl2b, cav1, ccdc80, cd2ap, cdh5, cemip2, cers2b, cnn2, col12a1b, crabp2b, creb3l2, csrp1a, cyp17a1, dlx3b, ednraa, efnb2b, egfra, elovl4b, ephb4a, erbb2, fbn3, fn1a,
frem1b, fzd2, gatd3l, gna12a, guca1ab.1, hmcn2, hs3st3l, igf2b, il6st, itgav, itgb1a, jam3b, jupa, kdm6ba, kdr, kdrl, kitlga, krt8, lama1, lama5, lamb1a, lrp2a, lrp5, ltbp3, macf1a,
mmp14a, mmp14b, mmp15b, mmp2, msgn1, myo1cb, myod1, ndrg1b, net1, notch2, opn1lw1, opn4.1, pard6gb, pdgfra, pdgfrb, pkd2, plod1a, rho, rhol, sele, slc20a1b, slc26a6l1, slc4a2a, socs3a, spns2,
spry4, srgap2, sulf1, tfap2c, tie1, vclb, wls, wnt5b, yap1, zbtb16a
